GO term: cell cycle phase transition
Species: Drosophila melanogaster
Database: Gene Ontology annotations
Description: The cell cycle process by which a cell commits to entering the next cell cycle phase.
Identifier: GO:0044770
Synonyms: cell cycle transition
Parent terms: is a cell cycle process
Child terms with annotated genes: meiotic cell cycle phase transition (1); mitotic cell cycle phase transition (39); metaphase/anaphase transition of cell cycle (8); cell cycle G2/M phase transition (14); cell cycle G1/S phase transition (17)
Aspect: biological process
Evidence codes: ISS sequence or structural similarity

Genes annotated directly (1):
- CG10336 (uncharacterized protein): involved in, ISS

Further genes annotated to more specific terms (40):
bol, cana, Cdc27, Cdc2rk, Cdk1, Cdk2, Cdk4, Cdk8, CG5921, CG8188, Cks30A, Cks85A, cv-c, CycA, CycB, CycB3, CycD, CycE, CycG, CycJ, E2f1, E2f2, JMJD5, kay, mr,
Myt1, Nek2, PpV, Rca1, Rheb, sff, shtd, Skp2, Slik, stg, sub, twe, tws, vih, wts
